Organism: Xenopus tropicalis
Source: Gene Ontology annotations
Aspect: molecular function
Evidence codes: IBA biological aspect of ancestor; IEA electronic annotation

Genes annotated directly: enables, IEA; IBA (5):
- atp6v1a (ATPase H+ transporting V1 subunit A)
- atp6v1c1 (ATPase, H+ transporting, lysosomal 42kDa, V1 subunit C1)
- atp6v1al (ATPase, H+ transporting, lysosomal 70kDa, V1 subunit A like)
- atp6v1c2 (ATPase, H+ transporting, lysosomal 42kDa, V1 subunit C2)
- atp6v1e1 (ATPase, H+ transporting, lysosomal 31kDa, V1 subunit E1)

Genes annotated directly: enables, IEA (9):
atp6v1b1, atp6v1h, atp6v1g3, atp6v0c, atp6v1g2, atp6v1f, atp6v0b, atp6v1b2, atp6v1g1

Genes annotated directly: enables, IEA | contributes to, IBA (9):
- atp6v0a4 (ATPase H+ transporting V0 subunit a4)
- atp6v0e1 (ATPase, H+ transporting, lysosomal 9kDa, V0 subunit e1)
- tcirg1 (T cell immune regulator 1, ATPase H+ transporting V0 subunit a3)
- atp6v0d2 (ATPase, H+ transporting, lysosomal 38kDa, V0 subunit d2)
- atp6v0a1 (ATPase, H+ transporting, lysosomal V0 subunit a1)
- atp6v0a2 (ATPase H+ transporting V0 subunit a2)
- atp6v1d (ATPase, H+ transporting, lysosomal 34kDa, V1 subunit D)
- atp6v0d1 (ATPase, H+ transporting, lysosomal 38kDa, V0 subunit d1)
- atp6v0e2 (ATPase, H+ transporting V0 subunit e2)

GO term: proton-transporting ATPase activity, rotational mechanism
Enables the transfer of protons from one side of a membrane to the other by a rotational mechanism according to the reaction: ATP + H2O + 4 H+(in) => ADP + phosphate + 5 H+(out).
Identifier: GO:0046961
Synonyms: hydrogen ion transporting ATPase activity, rotational mechanism
Parent terms: is a proton transmembrane transporter activity; is a ATPase-coupled monoatomic cation transmembrane transporter activity; is a ATPase activity, coupled to transmembrane movement of ions, rotational mechanism
